Organism: Canis lupus familiaris
Source: Gene Ontology annotations
Aspect: biological process
Evidence codes: IEA electronic annotation

Genes annotated directly: involved in, IEA (14):
- ATG5 (autophagy related 5)
- BRAF (B-Raf proto-oncogene, serine/threonine kinase)
- CHRM1 (cholinergic receptor muscarinic 1)
- CLMP (CXADR like membrane protein)
- DCC (DCC netrin 1 receptor)
- INA (internexin neuronal intermediate filament protein alpha)
- NEFL (neurofilament light chain)
- PRKACA (protein kinase cAMP-activated catalytic subunit alpha)
- RASGRF2 (Ras protein specific guanine nucleotide releasing factor 2)
- SLC1A1 (solute carrier family 1 member 1)
- SNX14 (sorting nexin 14)
- SORCS3 (sortilin related VPS10 domain containing receptor 3)
- SYNPO (synaptopodin)
- WNT5A (Wnt family member 5A)

Further genes annotated to more specific terms (1):
- FBXO2 (F-box protein 2)

GO term: postsynaptic modulation of chemical synaptic transmission
Any process, acting in the postsynapse that results in modulation of chemical synaptic transmission.
Identifier: GO:0099170
Parent terms: is a modulation of chemical synaptic transmission
Child terms with annotated genes: regulation of protein catabolic process at postsynapse, modulating synaptic transmission (1)
